Organism: Rattus norvegicus
Source: Rat Genome Database disease ontology annotations
Evidence codes: ISO sequence orthology; ISS sequence or structural similarity

Genes annotated directly (2):
- Gch1 (GTP cyclohydrolase 1): ISO from CTD; ISO from OMIM; ISO from ClinVar PMID:10076897; 1 more
- Pts (6-pyruvoyl-tetrahydropterin synthase): ISO from ClinVar PMID:10319579

Disease: BH4-deficient hyperphenylalaninemia B
A tetrahydrobiopterin (BH4)-deficient hyperphenylalaninemia that is characterized by hyperphenylalaninemia, depletion of the neurotransmitters dopamine and serotonin, and progressive cognitive and motor deficits that has material basis in homozygous or compound heterozygous mutation in the GCH1 gene on chromosome 14q22.2.
Identifier: DOID:0112225
Synonyms: GTP cyclohydrolase 1 deficiency; GTP Cyclohydrolase I Deficiency; GTP CYCLOHYDROLASE I DEFICIENCY WITH HYPERPHENYLALANINEMIA; HPABH4B; tetrahydrobiopterin-deficient hyperphenylalaninemia B; tetrahydrobiopterin-deficient hyperphenylalaninemia due to GTP cyclohydrolase I deficiency
Parent terms: is a autosomal recessive disease; is a tetrahydrobiopterin (BH4)-deficient hyperphenylalaninemia; is a phenylketonuria
